Transcription factor: Ppara (peroxisome proliferator activated receptor alpha) (part 3 of 4)
Species: Mus musculus
Database: TFLink, small- and large-scale evidence

Targets, continued:
Stx11, Ankzf1, Dmac2, Zfp296, Foxd2, Zbtb5, Atoh8, Yipf3, Lca5l, Hyal2, Idnk, Stim2, Mtf1, Rbmx, Zfp976, Gm28051, Cyp24a1, Ids, Chpf2, Lrrc72, Inmt, Txnrd3, Nek4, F2, Tmem125,
H4c1, Rrbp1, Gm26965, Cnksr3, Lhx2, Pja1, Hoxa10, Gtf2e2, Dlg3, Pdgfra, Cd247, Psma4, Pitpna, Rnasel, Cfap36, Gm11214, Mob4, A1cf, Brd4, Adra2c, Upk1a, Ncf2, Abca2, Tmem19, Shisa7,
Bdp1, Armcx5, Bub3, Tgtp2, Or4f62, Gm10549, Pon3, Abcb10, Ccnd3, Rdh10, Pfkfb3, Ms4a5, Adgre1, P4ha2, Serinc4, Zscan2, Mapk1, Ppa1, Ror1, Slc2a1, Abca6, Vcp, Dgat2, Colgalt2, Bud31,
Eno4, Sun3, Gm10643, Tbc1d10b, Zfp623, Cyp2b13, Gulo, Faap20, Cox8a, Dnajc18, Ppp1r36dn, Acyp2, Cntrl, Pdzd7, Mgme1, B4galnt1, Tbata, Ccdc6, Ppp4r3a, Tbca, Zbtb34, Itfg1, Rab2b, Rbm27, Arf6,
Ascc3, Adad2, Mocs2, Ccdc51, Tmprss2, Ctps2, Alox12e, Arhgdia, Marchf8, Zfp119a, Cdip1, Cyp2f2, Ptcd1, Uevld, Zfp455, Glcci1, Nox1, Foxc1, Tnik, Slc15a4, Smtn, Gm9955, Hax1, Zdhhc14, Slc23a2,
Lmtk2, Wbp1l, Kat6b, Stpg2, Tmf1, Tnfrsf23, Fzd7, Snrpb, Xpot, Eif1ax, Adh5, Dynlt4, Krtap16-1, Crkl, Pitpnm1, Asb13, Ldhb, Lars1, Dctn4, Ticam1, Tfpt, Etv1, Gm20708, Cbr4, Trim26,
Prmt5, Cstf2, Dusp9, Nucks1, Mfn1, Efna2, Gm20547, Filip1, Vti1a, Mdn1, Lrrc17, Apol9a, Hoxa7, Tbl1xr1, Trim15, Fbxo4, Dnajb9, Abca17, Meis1, Morn2, Cdkl5, Recql, Galnt11, Siglec1, Mblac1,
Fmo1, Man1c1, Kcp, Fh1, Pid1, Cyp2s1, Mideas, Trmt2b, Slc38a4, Trim80, Naa20, Rnf215, Klrk1, Tmem94, Ptbp3, H2bc12, Snapc1, Nmi, Sebox, Lman2l, Sub1, Snx25, Gm3086, Or10ah1-ps1, Lin9,
Usp36, Gstm6, Pigt, Bcl2a1a, Mgat2, Lrrc47, Mphosph6, Zfhx4, Pet100, Klhdc7a, Nell1, Matcap1, Sec13, Top6bl, Tmtc3, Gspt1, Csrp2, Wrap73, Frmd4a, Anapc13, Adap2, Lrrc3c, Plpp3, Gm15217, Ppm1g,
Stmn2, Pikfyve, Ttyh2, Fkbp7, Bms1, Plxnc1, Cela2a, Mrpl32, Gpalpp1, Tnfrsf11a, Mgll, Lypd10, Stoml3, Git2, Nfu1, Rdh11, Limd1, Ift54, Pfn4, Mospd1, Ap5z1, Lyar, Ccn3, Nectin3, Ccdc13,
Lrg1, Ankrd2, Mthfs, Zfp949, Clec2d, Pcnx1, Pmvk, Tmcc3, Pfdn5, Arid3b, Gpr62, Rpl12, Traj2, Sptlc2, Rcc2, Tmem67, Kiaa0100, Rnf44, Zfp329, Vps41, Adcy9, Clybl, Tmem265, Gpatch8, Prkg2,
Hnrnpa0, Efhb, Prss32, Zfp592, Son, Kif15, Ppil1, Dmd, Stard13, Zfp964, Adarb1, Med16, Ttyh1, Zfp267, Klrb1c, Zswim8, Mcfd2, Tsnaxip1, Irgq, Ikbkg, Cep72, Gripap1, Zfp111, Snrnp27, Prdx6,
Xpo6, Slc10a7, Ift46, Plod3, Mttp, Pard3b, Ash2l, Fam229a, Nox4, B4galt3, Rasd2, Ercc2, Gfap, Foxs1, Rps12, Rmnd1, Lsm12, Mid1ip1, Strn3, Lhx3, Strip2, Birc6, Mlph, Nelfcd, Rabep2,
C9, Tomm70a, Nags, Slc7a5, Kmt2b, Fam199x, Eya2, Vav1, Pcdh7, Mrpl45, Tspan13, Yaf2, Tff2, Gprin2, Arhgef37, Dnajc19, Zfyve21, Pef1, Ipo8, Mbp, Ust, Tex261, Dlc1, Snupn, Cpeb2,
Arhgef18, Mipol1, Scgb1a1, Or7g33, Cst3, St7l, Efl1, Kras, Gm14305, Mpi, Anxa1, Pcbp2, Slc16a12, Ifi209, Ugdh, Gxylt1, Hao2, Adh6b, Brf2, Cmtm1, Msl2, Igsf3, Cbx5, Tmed2, Bsn,
Or5d16, Golga2, Cabp1, Necab2, Ctbp1, Echdc3, Pih1d2, Rpp14, Foxc2, Fam133b, Gpatch3, Jtb, Itgb1, Tmem39b, Tmem143, Tmem35b, Lins1, Npy5r, Erlin2, Ppil4, Ipo11, Gpc5, Ubap2, Slc16a11, Ido1,
Snx30, Miga2, Pcsk6, Haus8, Adra1a, Kdm3a, Vopp1, Krtap10-27, Ddah1, Kcnk2, Nfil3, Rad50, Gpr146, Commd8, Atpaf1, Def8, Nexn, Vmo1, Utp3, Sh3bgrl, Stim1, Mrpl17, Nup43, Smim7, Pdcd1lg2,
Fgd5, Gm49486, Brca2, Jph1, Rsbn1, Gm10721, Kctd21, Slc35e4, Or52ae7, Mertk, Rnf6, Aox3, Hsd11b2, Wdfy1, Slc60a2b, Hp, Rbmxl1, Selenbp2, Scel, Polm, Fam76a, Mal, Cltb, Sae1, Plekho1,
Slc10a6, Ackr3, Ap3s1, Mri1, Proc, Entpd6, Zfp235, B4galt5, Ttr, Syt6, Extl1, D630039A03Rik, Rasl11b, Prdx2, Lrig1, Fam110a, Prdm11, Mrpl18, 4933427D14Rik, Gltpd2, H2-Ab1, Impdh1, Acad8, Cdk17, Pstpip2,
Rnft2, Jarid2, Slc10a2, Strn4, Ccdc87, Ifrd2, App, Larp4, Nphp1, Tatdn1, Cyp2d9, Psmc3ip, Mybpc2, Ppargc1a, Txnrd2, Nbl1, Fkbp2, Coq9, Whr1, Aatf, Rpl29, Zfp938, Gars1, Igkc, Fam13a,
Ooep, Gm20509, Ttc32, Blvrb, Pccb, Washc5, Kcnmb3, Rps17, Snrpd2, Ssr4, Idh3g, Malsu1, Zfp518a, Lbh, Dync1h1, Acacb, Aldob, Echdc1, Gm20449, Srgn, Fndc4, Rap2a, Smyd4, Mea1, A930004D18Rik,
4930544D05Rik, Rrp15, Smpd4, Mfsd2b, Rpp21, Cars2, Bicdl2, Tmem87b, Tmem185a, Tk2, Ctdspl, Or10j3b, AW554918, Cstf2t, Tacc1, Lsr, Uba2, Ampd2, Ano6, Zranb1, Jade2, Zfp942, Cebpd, Snta1, Pde11a,
Rasl10b, Trappc6b, Hbs1l, Ebp, Kcnq4, Pcdhgb2, Spag4, Tmem184a, Abcc12, Gstm2, Mast4, Oaf, Elf4, Nup62cl, Ing1, Nectin2, Pgap3, Coa3, Smco2, Pmel, Vmn1r206, N4bp2l1, Cdk6, Pag1, E4f1,
Acp6, Osr2, Stx1a, Cfap74, Mpp2, Dsp, Capzb, Sinhcaf, Prkag2, Mup21, Or52n1, Cfap70, Pdcd5, Epb41l2, Fga, Gak, Tmem71, Cpne2, Slc4a11, Dync1li2, Mfsd12, Eef1b2, Elapor1, Myzap, Nsd3,
Hcar2, 4930595D18Rik, Yipf1, Gtf2f1, Coro2a, Slc66a1, Ccdc28a, Impa1, Them4, Abcf3, Hecw2, Rrp1b, Ubb, Tyrobp, Mllt10, Rps27l, S1pr1, Mmp19, Cox20, Wnt7a, Ldlr, Clec12a, Rnf19a, Thada, Rnf227,
Rsph4a, Fam120b, Snx1, G6pc1, Fer, Rbm48, Dner, Foxk1, Zfp553, Nbea, Lrrc49, Polg, Ddost, Acsm5, Iffo1, Ctu2, Or5ak4, Tlk2, Cfap251, Map7d2, Mov10, Smim24, Crot, Cap2, Swap70,
Mpzl2, Slc9b1, Slco2a1, Nemf, Sh3pxd2b, Ccdc148, Pax7, Cpne8, Ptchd1as, 4931422A03Rik, Rab24, Zbtb40, Zfp408, Tmbim1, Uqcrc2, Trappc2b, Stard10, Abhd17a, Las1l, Cdv3, Btc, Os9, Lgals8, Nup58, Adcy7,
Farsa, Gm10384, Rab21, Poll, Ap2a1, Pcca, Bnc2, Tbc1d13, Inpp5b, Donson, Gabbr2, Epn3, Sh3pxd2a, Gm28557, Cdc25c, Lgr4, Gprasp1, H2-Aa, Fermt3, Crls1, Abraxas1, Dnajc11, Fcho2, Vars1, Disc1,
Sema7a, Dcun1d4, Ralgapb, Stoml1, Ubqln4, Oacyl, Wfdc12, Zfp747, Ube2n, Myo1f, Actr3, Pex11b, Zng1, E030018B13Rik, Syk, Pdp1, Zfp275, Cfap300, Frmd6, Ephb1, Entpd5, Cflar, Plk3, Surf6, Abhd14b,
Scgb1c1, Csnk1d, Hpx, Kcnh1, Yes1, Syt13, Cdh24, Arhgap10, Eif4b, Purg, Sox13, Scly, Zfp454, Nrbp2, Aste1, Bag2, Sin3a, Ndufaf3, Ccdc192, Dnmt1, Or1j18, Zfp664, Tmem274, Prss53, Tmem68,
Ccl27a, Zfp251, Smim35, Lrrc40, Sft2d1, Slc25a32, Ccdc136, Scrib, Itih2, Smpd2, Smarcd3, Mief2, Psmc2, Aldh3b1, Rpn2, Calml4, Atxn7l1, Pgp, Matn3, Nfam1, Aldoa, Odf2, A730015C16Rik, Serpina6, Pgm2,
Mcrs1, Lzts1, D8Ertd738e, Adam11, Adat1, Rreb1, Mcm3, Eno1, Plcb3, Fcsk, Cfap97d1, Eif2s3x, 9430069I07Rik, Dhx9, Chst14, Zfp87, H1f4, Taar7f, Sema3b, Tpcn1, Large1, Ferry3, Naa40, Clasp1, Braf,
Rpl22, Anapc2, Ing5, Fkbp8, Nop14, Mroh6, Mrpl55, Cd63, Ndufaf6, Mydgf, Decr2, Taok3, Myo1e, Tbc1d1, Mia3, Uaca, Yju2, Hrh1, Timm29, Eif5a2, Hykk, Pi4kb, Zfp444, Hs3st3a1, Med29,
Mfng, Sox17, Ift43, Plcxd1, AY074887, S100pbp, Ube2u, Pcdh18, Cul2, Fam171b, Polk, Rpl27, Zfp457, Azin2, Sptssa, Lyve1, Hsd17b8, Slc25a15, Ppp1r15b, Fndc3b, Fnip1, Gm13889, Zfp273, Fgr, Mettl2,
Bbx, Arsi, Fam91a1, Cox6b1, S100a10, Sirt6, Naip1, Gng12, Eif4a2, Apeh, Tlr9, Tnfsf10, Fndc3c1, P2ry10b, Slc25a34, Mmp14, Haus7, Hmga1, Fbxo25, Dock3, Il1r1, Tmem167, Gda, Mecom, Zfp182,
Aqp8, Trp53i11, Ap3m1, Ifnk, Zfp618, Cox17, Paxbp1, Npm1, Spin4, Kcnu1, Cubn, Nxf7, Prdm1, Cyp27a1, St3gal3, Spmip8, Zfp704, Frmd7, Flnb, Dclre1c, Mcoln1, Pax5, Pik3ap1, Commd1b, Slc25a13,
Paf1, Lmcd1, Tbc1d25, Selplg, Thbs3, Nectin1, Pgghg, Robo4, Upk3bl, Ttc27, Kcnk13, Nagpa, Ncapg2, Elovl2, Gng2, Pepf, Mrgpre, Uap1, Pex11g, Aup1, Bpgm, Vamp8, Pld6, Uqcc2, Lilrb4a,
Eef2, Ypel4, Efcab7, C5ar1, Pusl1, Cul5, Mettl16, Amz1, Lmf2, Msantd1, Cenpp, Eln, Pclaf, Cast, H2ac11, Flna, Cd68, Cdc42se1, Rit1, Cep20, Stum, Osbpl5, Dolk, Slc38a9, Ece1,
Zfyve26, Pate2, Ift70a2, Pola1, Cops8, Dcaf13, Dcdc2a, Nup155, Atp11c, Hdlbp, Mad2l2, Dock11, Slc30a4, Hook1, Kiaa1522, Irak4, Cd80, Gzf1, Wdr44, Anxa7, Gm43720, Grik4, 4933406P04Rik, Batf3, Fbp2,
Zdhhc24, Myd88, Pyroxd1, Zfp747l1, Lrrc1, Atr, Atp6v1d, Opa1, Xkr8, Nudt5, Becn1, Rpl39, C2cd5, Sp3, Myl6, Ogdh, Fdft1, Lrrc56, Capza2, Ankrd33b, Kcnab2, Zfp281, Adgre5, Chmp1b2, Slc22a16,
B3gnt9, Pank3, Mok, Cdk18, Isca1, Laptm4a, Trp53bp2, Id4, Ddx1, Mtdh, Phka1, Limk2, Serpina1b, Bltp1, Selenow, Mien1, Fam131c, Calm3, Spryd3, Cdk12, Sdc2, Ppp6r1, Mepce, Gm3604, Hccs,
Leng9, Simc1, Trappc3l, Tbc1d19, Bltp3a, Slco1a7, Gm10778, Ufsp2, Dis3, Cep128, Col13a1, Pdhx, Tjp3, Slc7a1, Cycs, Cep97, H2ac8, Abcc5, Rrp7a, Gm11175, Fbxw11, Synj2bp, Mycbp, Ostm1, Ppp1ca,
Tmed4, Nudt17, Gm28778, Uxt, Akr1a1, Zcchc24, Asphd1, Stard5, Tyw3, Grina, Tbx21, Cyp4f13, Rex1bd, Mtfr1l, Vmn2r105, Cop1, Rnf225, Sult1c2, Catsper3, Htatip2, Tuba8, Runx2, Ctnna3, Cfap77, Ptp4a3,
Kif1b, Dbil5, Wee1, Nrxn3, Prokr2, Tmem171, Nop9, Kantr, Nampt, Cdadc1, Kmt2d, Ppp1r3e, Nr6a1, Slc27a1, Ebf1, Lpxn, Slc22a4, Zfp956, Nefh, Nxf2, Rhbg, Rnf149, Gm20695, Mat2a, Map4k2,
Meaf6, Trio, Polr2h, Lmbrd2, Numb, Ssr1, Gtf2b, Nhlrc1, Hnrnpd, Albfm1, Ints4, Crebrf, Brf1, Schip1, Dnajc12, Cmpk2, Hexa, Gucy2c, Slc47a1, Sec11c, Bmal2, Bag6, Bmp1, Sec23ip, Rhbdl2,
Dynlt5, Slc30a6, Znhit2, Snx10, Ppp1r3d, Dnaaf1, Dnmbp, Ces4a, Atp7b, Ormdl1, Rfx1, Tbc1d9b, Reep3, Inpp4b, Helz, Smarcc1, Vps26b, Polh, Lrrc61, Ptafr, Arsg, Baz1a, Trib1, Ip6k2, Gtsf1,
Smim11, Cc2d1a, Gas6, AA474408, Pml, Golm2, Nos1ap, Exph5, Faim, Hectd1, Cldn5, Ptk6, Pim3, Htra1, Sdf2l1, Rbis, Ift88, Pth1r, Itga7, Kbtbd4, Metrn, Itgb1bp1, Ctsh, Arg1, Mesd,
Glmp, Pus7, Ctf1, Scoc, Dis3l, Pik3c2b, Mterf2, Hmces, Ccdc85b, Slc44a3, Cacnb4, Ccdc90b, Yme1l1, Vegfa, Cdc50b, Palm, Hao1, Lpin1, Lrr1, Dact1, Zcchc7, Osbpl1a, Dnhd1, Bbs12, Dus1l,
Mep1a, Tmem147, Ranbp10, Rnd2, Gpr85, Spp2, Clptm1, Tgfbr3, Pex16, Kif23, Bbc3, Rnf114, Bbs9, Gorab, Tlcd3b, Troap, Edaradd, Raf1, H2-T24, Plbd2, Ppp2r5e, Zfp30, Pde3b, Slx9, Clptm1l,
Fbxl15, Podxl, Fam98c, Meikin, Col16a1, Rfc2, Coq7, Kcnab1, Pinx1, Zfp810, Usp4, Rnase4, Klhdc9, Mrpl36, Dppa3, Pias4, Phf5a, Hikeshi, Cxcl1, Tbl2, Snai1, Ccr1, Itgb1bp2, Kbtbd6, Pou1f1,
Ak9, Ext2, Eef2kmt, B3gnt7, Camsap1, Stra6l, Baz1b, Ppp1r14a, Zfp668, Gm5431, Armc9, Nsf, Ifi47, Daam1, Iba57, Npat, Rps6ka5, Galm, Gimap9, Agap2, Psmd6, Commd5, Zfp54, Vmp1, Mup10,
Dido1, Magt1, Izumo1, Men1, Wfdc10, H2ac7, Tmem150b, 4930447C04Rik, Aifm3, Sbpl, Psmd8, Capn15, Pfn1, Chd2, Naa25, 4930455H04Rik, Timm10b, Grxcr1, Ccdc33, Frs2, Gps1, Ptges2, H2bc9, Sdhaf4, Tuba1a,
Acbd3, Ankrd13c, Ap1g1, Nat8f1, Ppp1cb, Spidr, Spmip7, Arl13b, Or12d13, Mindy4, Sult2a5, Brsk2, Zbtb46, Exoc8, Maged2, Faxdc2, Fip1l1, Gpn3, Zfand5, Ogfod3, Gm10800, Miip, Dcun1d2, Mrps15, Eapp,
Bend7, Slc45a2, Eno3, Cox11, Creb3l4, Smad2, Axdnd1, 4930524J08Rik, Vps4b, Nfic, Rpl37a, Rundc1, Upp1, Slc22a23, Palb2, H2bc21, Rab22a, Gm19684, Vwa5b2, Slitrk5, Ano7, Armc10, Atp6v0e, Chrna4, Gypa,
Otulin, Tcim, Bcap31, Mob3a, Spsb4, Best1, Pls3, Fsip1, Aldh1a7, Ugt2b38, Vnn3, Abcc1, Wdr76, Cab39, Mup20, Sbf2, S100a13, Pdik1l, Mbd5, Wdr18, Fgfrl1, Serpina7, Lcat, Ash1l, Tpcn2,
Cr1l, Large2, Tmem217, Ppm1e, Sh3rf1, Ptpre, Slc25a47, Gm9949, Polr3c, Apobec1, Yjefn3, Ttf2, Unc50, Plbd1, Suclg1, Pdss1, Minpp1, Plk4, Gen1, Prelid3b, Jak1, Sult1a1, Morc3, Mthfd2l, Mctp2,
Ramacl, Adamts12, Plekhm3, Ncbp2as2, Zfp866, Ccdc17, Eml5, Or2ag16, Ptrhd1, Hap1, Sh3kbp1, Pygo2, Dio2, Trim8, Rap1gap, Nrde2, Ppp1r18, Isg15, Slc39a3, Tmco4, Dctd, Klhl6, Ahnak, Maea, Aldh3a2,
Casp2, Prpf3, Washc4, Krtap2-22, Rab20, Noct, Hexb, Slc60a2a, C2cd2, Septin6, Slc7a14, Coro1c, Fabp12, Rfng, Zfp612, Kel, Ticam2, Gemin5, Yars2, Kpna2, Mrpl15, Rarb, Cdc34, Tmub1, Cyp8b1,
Cyp4f15, Slc75a1, 9530068E07Rik, Nppc, Prune1, Rpusd2, Jade1, Cdk15, Cdh4, Tars1, Tmem53, Mterf1a, Tysnd1, Mlkl, Ctso, Tyro3, Tert, Wipf1, Ggact, Syt12, Cox6a1, Smad7, Guf1, Tnfrsf19, Thap12,
Tff3, Zbtb11, Eif4e, Gstm7, Mdfic, Rfc3, Rhbdf2, Metap1d, Arap2, Tmem156, Rarres1, Tlcd2, Mllt11, Sh3bgrl2, Prkcb, Dusp3, Slfn9, Rtf2, Cyb561a3, Mettl13, Zmym6, Clec4g, Neil3, Rmdn3, Acp3,
Srrm4, Pou2f1, Elac1, Mtnd2, Tanc2, Dvl2, Dennd6a, Dnajc25, Mettl17, Atp11b, Hspa4, Tcof1, Rpa1, Rgs8, Ankrd42, Zfp277, Cc2d2a, Nlrp3, Crocc, Chsy1, Gpr87, Gm21974, Ddx31, Pwp2, Gm17349,
Ndufaf4, Selenos, Gbgt1, Hps3, Pla2g4f, Tspyl2, Mrpl42, Cope, Ubl5, Sh2b1, Gmfg, Sla, Syde2, Vgll3, Il10rb, Cystm1, Nipa1, Cdc42ep4, Ppp1r8, Unc13b, Mast2, Fes, Cisd1, Cd22, Rpl23,
Ggt7, Sirt5, Col11a2, Ldb1, Copb2, Zfp334, Pank2, Glt6d1, Lrrc46, Gprin3, Ccdc89, Tmem63a, Hint1, Ubox5, Psmd1, Rps6ka3, Rsad1, Spred1, Pdlim1, D630036H23Rik, Cct3, Zfp646, Cpt1b, Tmem176b, Yars1,
P2ry4, P2rx2, Flywch1, Anks4b, Cnot10, Bbs5, Tbp, Tars2, Spg11, Uba6, Potefam1, Psmb10, Oaz1, Pcgf1, Cul4a, Napa, Lrig2, N4bp2, Csad, Kif26a, Nde1, Pigr, Midn, Get4, Pym1,
Tnfrsf13b, Wwtr1, Dars2, Hyou1, Ptprf, Vps50, Ccdc171, Fmo5, Sv2b, Borcs7, Tagln3, Dlat, Thoc2l, Elk3, Atp6v1e1, Aacs, Cds1, Bhmt, Slc38a12, Myof, Fbxw8, Gm20517, Eif1, Tox4, Cpn1,
Gkn3, Doc2g, Polr2j, Traf3ip3, Mettl15, Mrps12, Cirbp, Plscr3, Zfp560, Myl7, Osgep, Tapt1, Stk40, Prelp, Cdk10, Eif2ak3, Sav1, Me1, Nnmt, Tmed6, Cpne1, Gnrhr, Mrps28, Fam193b, Atosa,
Ndufa1, Slc51b, Zfp605, Sf3b1, Mindy3, Ndufc2, Nlrc5, Kcnt1, Kmt2e, Nup85, Arfgap1, Phf23, G0s2, Cfi, Oasl2, Pbk, Dab2ip, Cdk20, Tial1, Ccdc93, Gm20521, Nap1l1, Map3k21, Fam221a, Fn3k,
Jazf1, Kbtbd12, Lrtm1, Gtf3c6, Npdc1, Gnai1, Qdpr, Chrna2, Natd1, Zfp551, Hps6, Ttc5, Vps37c, Sil1, Tbc1d5, Tsku, Vwa3b, Slc10a3, Kcnk6, Polr1e, Ska3, Per3, Bpnt2, Ivd, Trim11,
Plekha7, Mybbp1a, Bcl7a, Celf5, Rnf5, Ctsz, Pcdhb3, Gcnt4, Ranbp2, Gask1b, Pax6, Lsm5, Oas1c, Garin1a, Plekhf1, Ttc28, Usp10, Suox, Cdc40, Yif1b, 4930523C07Rik, Nyap1, Ctif, Ctss, Taco1,
AU041133, Spcs2, Dpp6, Tmem161a, Arid1a, Sephs2, Rcbtb2, Mroh7, Ugp2, Tph2, Spata3, Ccl25, Zpbp, 4921513I03Rik, Dnph1, Btnl9, Ino80b, Akr1c20, Chid1, Steap1, Kctd20, Zfp706, Ssu72, 2310022A10Rik, Pdzrn3,
Pom121, Csrnp2, Serpinf2, Mef2c, Slc30a7, Hnrnpa2b1, Bbox1, Grb7, Ascc2, Secisbp2l, Klhdc8b, Ttc33, Ppih, Sco1, Dis3l2, Gli1, Ca5a, Wac, Ak6, Traf4, Snx19, Cenpa, Naa50, Scfd1, Fam117a,
Dgcr8, Aldh2, Amz2, Rsl1, Pet117, Azin1, Egr2, Pdk4, Zfp677, Adam3, Ppox, Pdk1, Abcc6, Gm17604, P4ha1, Trim3, Dut, Rwdd3, Frmpd1, Got1, Cox4i1, Drc8, Ccng1, Galk2, Inhca,
Atp6v0d1, Btbd7, Xdh, Efhc1, Slc22a7, Lysmd2, Setd1b, Gjc2, Serpinf1, Fam90a1b, Aldh3b3, Dstn, Sorbs2, Dync1li1, Tpm3, Apoc4, Pkhd1l1, 2200002D01Rik, Ntn4, Cd300ld, Ska2, Zkscan8, Atp2b2, Hps5, Ddx3x,
Lsm10, Gtpbp3, Rprd2, Clta, Peli1, Rlf, Nucleolin, Fcor, Fyttd1, Sos2, Zfp746, Stil, Lnpep, Dcaf8, Foxm1, Lad1, Tle2, Saraf, Selp, Mta1, Med4, Krtcap3, Clcc1, Mapre1, Gcdh,
Irx5, Rpusd3, Kiss1r, Ppme1, Ildr2, Epb41l4b, Pgm2l1, Ttc13, Cfhr1, Coq3, Gnpnat1, Cnot6l, Spsb2, Gprc6a, Mmut, Zfp142, Or6c217, Or10aa1, Emx2, Fra10ac1, Mafa, Nol4l, Scnm1, Tex30, Odc1,
Rell1, Or51g2, Cox7a1, Casc3, Spata31d1e, Tspyl4, Ppp2r1b, Olfml1, Rims4, Stk36, Abhd18, Esd, Phyhipl, Tctn3, Get3, Rad1, Zfp663, Thumpd1, Ankrd22, Wdr41, Etnk2, Zzef1, Mfsd1, Rslcan18, Il18bp,
Ube2e3, Tmem230, Cryz, Prpf4b, Pear1, Pcsk5, Gm28047, Pigw, Nceh1, Ces2e, Misfa, Derpc, Srpk2, Lypla1, Dok2, Ciz1, Hif1a, Tsc22d1, Exosc5, Gnat2, Phf21a, Thrb, Ctcfl, Srsf9, Gsta5,
Ykt6, 3110001I22Rik, Id2, Orai2, Det1, Mlxipl, Elavl1, Ncoa5, Mylk3, Rps6ka4, Impdh2, Ccdc69, Cnot8, Tmx2, Dmtn, Naf1, Pgap2, Jmjd6, P2ry6, Tm9sf4, Upf3a, Rbms1, Zfp639, Fam216a, Tmco1,
Mtnd5, Rab11a, Arhgap45, Senp2, Man2a1, Enkd1, Eif2b1, Cep83, Rybp, Hormad2, Tmem231, N4bp1, Dnajc22, Sorcs2, Tlr2, Prok1, Moap1, Eri2, Lonrf3, Tmem132a, Kin, Vps37a, Dpysl2, Pfkp, Hscb,
Plekho2, Mapkapk5, Qrich1, Zfp940, Zbtb49, Zranb3, Rhoc, Nxt2, Polr3e, Tprg1, Alad, Apc, Vstm4, Shroom1, Ubxn1, Mcm9, Gm10563, A730071L15Rik, Shq1, Txndc9, Chrnb1, Maml2, Ltv1, Ifit1bl2, Sdhd,
Reg4, Chmp7, Fhip1b, Tmem138, Zfp60, Ces1f, Ldb3, Nr2c2, Actr1a, Elac2, Gstt3, Enkur, Cpt1c, Ralgps1, Slc5a9, Supv3l1, Msh6, Gpr19, Bola2, Pdxk, Phka2, Zcchc8, Ccl24, Ect2, Ddx25,
Tpbgl, Grin2d, Por, Mrpl38, Mmachc, Thop1, Purb, Rpl14, Gm128, Ttc34, Cela3b, Prlhr, Coq10b, Phrf1, Lce1j, Zbtb1, Acnat1, Lrrc63, Terf2, Tmem9, Tjap1, Atg5, Parp9, Trappc13, Rbmx2,
Gpc6, Micall1, Ppa2, Fscn3, Hexd, Tmem106c, Mtnr1b, Septin4, Cpsf4, Atf2, St8sia1, Corin, Rttn, Nfix, Stard7, Vps18, Brdt, Stk11ip, Kctd6, Uap1l1, Polr3b, Tmc5, Vangl1, Sugp1, Cfap65,
Cpsf3, Zfp748, Prkch, Dexi, Ap1ar, Cideb, B4galt7, Arhgdib, Zfp1, Dnah6, Spo11, Thoc3, Twnk, Klra2, Krabd3, Orc6, Birc2, Gm17364, Rnps1, Ltbp4, Prob1, Bcat1, Bri3bp, Pcdhgb7, U2surp,
Nsun4, Rassf10, Stk39, Ldha, Senp1, Gm20532, Dapk1, Srf, Pgs1, Frg1, Cyhr1, Syce2, Ankle1, Nebl, Tmem106b, Pf4, Pla2g12b, Cyp3a13, Agpat4, Sfi1, Ankrd44, Ppfia3, Tbcc, Rogdi, Ier2,
Ap3d1, Abce1, Cebpb, Mettl26, Plin3, Hrk, Pgk1, Rps19, Nudt13, Arhgef19, Igfbp2, Ccdc137, Was, Gm28036, Aldh1b1, Rpf1, Npepps, Gpc2, Pigm, Styxl1, Pum3, Usp15, Scrn2, Gstp1, Wdr19,
Tmc4, Ankrd6, Tpst1, Eef1akmt3, Ap3s2, Cyb5b, Bccip, Coro1a, Mgat1, Bmp7, Csf1, Alox5, Cercam, Phlpp1, Nip7, Trib2, Adam5, Dpm3, Phip, Hspg2, Cmc1, Lrp3, Homer2, Zfp180, Lypla2,
Psg22, Wnt9b, Ggps1, Fastkd3, 2010315B03Rik, Spata2l, Hes6, Gpr183, Unc13a, Rad21, Alkbh1, Clip1, Rassf1, Morn4, Idi1, Mr1, Dnajb12, Igtp, Lrguk, Zbtb26, Arpc5, Trmt10b, Dbi, Rnft1, Creb3l1,
Cabyr, Arhgef9, Pianp, S100a3, Map3k7, Mcm4, Myom3, Ofd1, Zfr2, Sh2d4a, Cdkl2, Me2, Dkk4, Top1, Akr1c6, Sod2, Mtus1, Ahcyl1, Rbpjl, Phkg2, Dbt, Zdhhc13, Mycl, Psen2, Prps1l3,
Ptprg, Gpr151, Gmppa, Scaf4, Ms4a7, Fbxo31, Uba3, Sp2, Zdhhc18, Gldc, H60c, Sp9, Tomm40, St3gal4, Coq4, Msrb1, Sbno1, Mnd1, Ccdc88c, Copb1, Prickle3, 2810021J22Rik, Arhgap26, Ccdc162, Bst1,
Eri1, Dnase1l2, H2bc7, Hycc1, Tbc1d2b, Psma2, Nudt7, Map9, Itga5, Thyn1, Cmc2, Alpk1, Cltc, Spns3, Sertad2, Hpn, Wnt11, Srxn1, Nedd1, Aggf1, Rgl1, Lipe, Fnbp1, Zfp146, Zfp9,
Itgam, Larp4b, Iqcc, 1810049J17Rik, Atp8b5, Commd6, Rpl30, Agl, Vasp, Abcc10, Ca10, Camkmt, Hemk1, Brd7, Tmprss6, Dusp2, Cyp1a1, Scap, Nup107, Tox, Glt8d1, Cyp2j5, Evpl, Smg7, Optn,
Sbspon, Homer1, Prss36, Engase, Cfhr4, Prpsap1, Map2k2, Prkra, Raver1, Rnd1, Six5, Xntrpc, Eif2ak4, Cyp1b1, Yeats4, Prss57, Cd82, Mark4, Pygl, Ppp1r16a, Or11l3, Gale, Depdc1a, Ank3, Pop1,
Nuak2, Man1b1, Sufu, Dock5, Pik3c2a, Eif1b, Stmn1, Diras2, Rab36, Edem2, Pcsk7, Emp2, Luc7l3, Srcap, Fem1b, Mrpl23, Lpcat4, B3gnt2, Zdhhc4, Dna2, Qars1, Selenoi, Med24, Tulp4, Trap1,
Kdm5b, Papolg, Reps1, Sf3b2, Mylk, Ntng2, Tmem42, Apbb1ip, Agpat3, B3gnt5, Peg10, Hspa9, Slc1a4, Slc25a14, Mllt3, Exosc4, Adk, Afg2a, Or8k3, Trappc1, Mpg, Rtkn, Hey2, Gnl1, Spc25,
Ubr4, Pirb, Trip11, Sack1a, Gusb, Mphosph9, Has2, Pofut2, H1f10, Dtna, Mmp17, Snx12, Styx, N4bp2l2, Gpat3, Slc7a6, Clec4a3, Eci1, Akr1c13, Ssmem1, Aph1b, Glb1l, Tshz2, Smtnl2, Clcn2,
Ankra2, Rasgrp2, Zfp672, Dennd4c, Gdf2, Nradd, Ttc16, Cimap2, Vps54, Smim29, Rwdd2b, Tmem8b, Rad52, Nosip, Dhx30, Boll, Dll4, Ms4a15, Zc3hc1, Tpr, Nid2, Zbtb12, Slc25a29, Psmd9, Eef2k,
Lamtor4, Zc3hav1, Nprl3, Tasor, Gm6899, Man1a, Gm43302, Zfp971, Cpeb1, Selenop, Rpl26, Lmo7, Gna12, Thnsl2, Prex1, Artn, Eps8l1, Klhl21, Nmd3, Tcf20, Mrln, Tmem126a, Cfap45, Sirpa, Foxa2,
Ajm1, Klf3, Slc7a8, Ppp1r1b, Cbfb, Rnf213, Kng2, Camk1, Top1mt, Epha1, Polr3k, Brms1l, Epo, Tmed3, Pcnt, Pbx2, Sec16b, Mvd, Cmbl, Fbxl5, Tfb1m, Catspere2, Fign, Zmat5, Nrbp1,
Acnat2, Eif4ebp2, Smad5, Wdr83os, Zfp324, Cripto, Atg16l2, Cntf, Blvra, Ikzf5, Ddx56, Fan1, Chd7, Nabp1, Spata31f1a, Nat8f5, Il1b, Niban1, Arid4a, Polr2l, Tfpi2, Mon1a, Mrpl27, Ppp1r3c, Rprd1b,
Usp45, Sac3d1, Cdc45, Cd200r1, Onecut3, Pus10, Rpl7a, Cenpe, Derl2, Lgi4, Ppl, Mrps35, Prnp, Acss3, Baz2b, Hps1, Mrps26, Zfp160, Tmem208, Eya1, Ipo5, Sowahb, Rbm12, Psmb4, Tspan10,
Blmh, Nudt3, Pdss2, Gas2l1, Slc4a1ap, Exo1, Fars2, Rsl24d1, Agap3, Msrb3, Palmd, Pole2, Brox, Ttll13, Zfp696, Ubr5, Inka1, Dpf1, Mmp9, Prune2, Wnt5b, Mrpl34, Gm17535, Zfp960, Smim12,
Vps9d1, Zfp777, Taf1a, Tm6sf1, Iqck, Wnk1, A130057D12Rik, Riok3, Mafg, Zfp958, Ctsf, Mcl1, Tgds, Pold3, Zfp759, Nlk, Mid1, Tbc1d12, Rgs7, Dgkq, Ces1c, Ube2l6, Lims2, Lipf, Gabpb1,
Slc25a45, Cpeb4, Bpnt1, Trp53inp2, Vcpip1, Lct, Degs1, Abcg1, Btbd16, Pcdh17, Trappc2l, Ppp1r35, Clcn4, Fam174b, Cradd, Slc68a2, Zbtb6, Scaf1, Hilpda, Ehd1, Tmem86b, Sirt1, Hdac7, Rab1a, Atp5po,
Hdac9, Rdh19, Ndufv1, Pigo, Spats2l, Ccdc71, Lctl, Ptpdc1, Cby1, Aadac, Lancl3, Cacybp, Inpp5a, Rwdd2a, H3-3a, Mtch2, Mmp12, E2f3, Dnajb1, Daglb, Wdr3, Htr2b, Pxylp1, Pold1, Serpinb5,
Lin28a, Il4i1, Pkp2, Wdr45b, Dhcr7, Fkbp15, Clec2i, Rpl27a, B3galt6, Ca14, Smurf1, Actg1, Rnf214, Frmd4b, Bbs1, Rhoa, Azi2, Apcs, Zbp1, Chn2, Nkapl, Ddx28, Btbd19, Pex26, Mlh1,
Acer1, Kcnt2, Srebf2, Ruvbl1, Sgca, Mrpl53, Pgbd1, Elane, Mpc1, Mrps24, Abcg4, C3, Zscan21, Glis2, Apip, Cyp1a2, Smc1b, Cox6c, Cpped1, Pigu, Aldh18a1, Parp12, Dock1, Ace, Mtmr14,
Pik3cg, Pradc1, Asb4, Ppp1r12a, Sema4a, G2e3, Polr1c, Spg7, Rhpn2, Kansl3, Nsdhl, Stk32c, Serpina1d, Patz1, Cyp3a11, Dusp23, Cd151, Ncapg, Fgfbp1, Blnk, Chsy3, Usp43, Trim29, Drg2, Or5aq1b,
Loxl3, Pign, Zfp68, Pitpnb, Tfcp2l1, Fam220a, Fos, Tnfrsf26, Surf1, Gm21969, Riiad1, Aip, Ipp, Nr1h2, Irag2, Hsf2, Baz2a, Bloc1s5, Zfp503, Tmem266, Ranbp6, Mfap1a, Pfkl, Zfp260, Ehmt1,
Cwf19l1, AI987944, Mcam, Hsd17b7, Nr5a2, Tgfb3, Szrd1, Eif3k, Aaas, Isca2, Rars2, Commd1, Slc31a2, Ush1g, Clic1, Ttll10, Hrg, Slc38a10, Fam187b, Slc25a5, Tmem63b, Idh3a, C6, Lman1, Matn2,
Clpb, Mx1, Ppcdc, Rbm43, Narf, Ggnbp1, Timm8a1, Raet1d, Tbc1d20, Ncoa7, Snx3, Aimp1, Stxbp4, Siglecg, Ppp2r3d, Sgms1, Myo10, Slc19a2, Spdl1, D130043K22Rik, Tsen54, Antxr2, Dll1, Tex16, Flii,
Tm6sf2, Slc9a2, Auts2, Chaf1b, Il20, Gskip, Smok2a, Cdh15, Ighg2c, Hpgds, Klhl12, Dcst1, Marchf2, Rbm10, Mtss2, Cip2a, Zcwpw1, Mrgbp, Ago2, Osbpl3, Taok1, Psmd7, Mrpl54, Surf4, Gng14,
Fpgt, Pknox1, Rnf216, Fgl1, Folr1, Lrwd1, B3glct, Kif26b, Nckap5, Ccnl2, Afp, Pgap6, Fbxo3, Evi2b, Oip5, Or8s5, Trmt11, Itpripl2, Mllt1, Fpr3, Ptp4a1, Tbpl1, Cers6, Tmem141, Cnbp,
Mcrip2, Itpripl1, Usp44, Zfp981, Serinc3, Dock9, Zkscan3, Zfp24, Sec22b, Mup1, Shf, Mgrn1, Mlf1, Apex1, Masp1, Ddx3y, Gm49948, Pigp, Foxb1, Cit, Bag1, Ubxn6, Fmo2, Pcdh15, Galnt7,
Slc13a4, Klc3, Stx2, Zer1, Srpk1, Gm6401, Alkbh6, Emc2, Mdc1, Fam110c, Tkfc, Nfkbiz, Qprt, Rsph3b, Krtap10-29, Agbl5, Diaph2, Iqgap2, Itga8, Ripk1, Pigv, P2rx1, Mdfi, A630001G21Rik, Dipk1a,
Macroh2a1, Umps, Mars1, Acy3, Dctn1, Lsm14a, Dhx35, Cdk8, Toe1, Slc25a38, Tnfrsf22, Plekhb2, Nsun5, Slc35b1, Wdr38, Sdsl, Acaa1a, Otc, Trex1, Smarca4, Atp5mc3, Xpnpep1, Abcb1b, Stx3, Tmem263,
Nedd4l, Lrrk1, Tmem267, Gpihbp1, Snx8, Asxl3, Sec14l2, Duoxa2, Fkbp4, Hnrnpdl, Dusp6, Leo1, Hnrnpk, Slc20a2, Dpf2, Chd9, Utp14b, Tmem43, Abi2, Dtymk, Mrpl46, Gpr3, Rbbp5, Kif5b, Cts8,
Arhgap1, Asgr2, Urod, Gtf2e1, Srp72, Htra4, H3c2, Arrdc4, Tesk1, Mogat1, Gar1, Traf3, Atosb, Sesn2, Sdhaf3, Ctdspl2, Cd320, Crisp2, Amdhd1, Pum1, Slc29a1, Amer1, Cyp4f14, Marcksl1, Tarm1,
Cdkn2d, Cebpg, Pttg1, Pex11a, Tusc1, Znrf1, Stab2, Uqcc4, Or10g7, Mtx2, Acsm2, Omp, Tet1, Cenpl, Zfp46, Pdha1, Rpn1, E130116L18Rik, Rsu1, Vcf1, Card9, Traf6, Brd10, Gtpbp1, Dock2,
Grwd1, Sar1a, Trim41, Rock1, Tbl3, Zfp867, Robo2, Rhoj, Sema3f, Fbxl16, Prpf4, Prps1, Rnf2, Rnf43, Mzt2, Fbxo36, Glul, Smc2, Clcn5, Nt5c3, Qtgal, Rab5a, Pias1, Cdkl1, Slco1a8,
Pigk, Fkbp1a, Morc4, Mal2, Tmem243, Zfp937, Hs3st6, Syngr1, Gon4l, Iyd, Rskr, Cdc5l, Atg7, Cyp2a12, Tada2b, Zfp120, Abl1, Immp1l, Csnk1e, Hgd, Cfh, Pigs, Arpp19, Ccdc15, Hnf4a,
Gnas, Zfp738, Rnpc3, Ccdc174, Mmadhc, Slc2a12, Klhl3, H2-M5, Lmbrd1, Erich2, Kcnq5, Asns, Lrch1, Fam13b, Lrig3, Gatad2a, Wipf2, Thsd7a, Tmem183a, C1d, Bloc1s6, Zmym1, Stk33, Cttnbp2nl, Wbp11,
Gstm1, Sdc1, Ssh3, Pgap1, Rps19bp1, Ccs, Pomgnt2, Lhfpl6, Sema4b, Shfl, Sra1, Atg16l1, Tex264, Zfp768, Ero1a, Alox5ap, Chp2, Zfp7, Atp13a3, Gimap6, Maob, Ngdn, Cpt2, Adgrg1, Zbtb41,
Llgl1, Ambra1, Exoc3l, Atp5me, Lsamp, Gm5447, Ankrd46, Pabir2, Otos, Crtc1, Slc16a10, Ciao1, Sbk2, Slc37a1, Tnpo3, Prr5l, Trim28, Ddt, Med26, Ppp1r12b, Ptpn6, Hcls1, Wfdc21, Kansl1l, Taf9,
Ndufaf8, Ccl3, Ifit3b, Pon1, Dtx1, Ms4a10, Ccr5, Oxld1, Cblc, Zswim1, Mib1, Stam, Tnfrsf9, Igfals, Tmem218, Lsm2, Rbm3, Il18rap, Osgin1, Tmed7, Faf2, Anxa3, Ripply3, Dynlt2b, Pole3,
Arfgap3, Hagh, Il17rb, Mxd3, Slmap, Map3k9, Lhfpl3, Marveld1, Nup93, Cyp51, Arhgap11a, Eef1akmt2, Dennd1c, Aldh7a1, Tmem176a, Shmt2, Amdhd2, Pou2af3, Gata3, Sf1, S1pr5, Scgb2b3, Slc6a3, Hsp90aa1, Khdrbs1,
Sec11a, Prdx3, Wdfy3, Comt, Tmem150a, Mrpl47, Rmp64, Elovl7, Ints13, Ltb4r2, Pgpep1l, Ttc21b, Cdk1, Sh3bp5l, Gm17455, Kiz, Utp23, Gm9922, Cib3, Rnf14, Cryzl2, Thra, Zkscan1, Dhrs7b, Scyl2,
Tex22, Dab2, Ccl6, Arcn1, Creg2, Gm5084, Rnf181, Slf1, Gpr180, Sec22a, Slc2a2, Zfp809, Akr1e1, Pdcd2l, Scyl3, B3gat3, Ints6, Stambp, Dusp28, Vcam1, Mfap3, Fbxo17, Rad51b, Lrrcc1, Ctsa,
Jpt2, Zfp451, Cdh17, Cldn34c4, Elp2, Ube4b, Pop7, Prpsap2, Fbxo47, Hnrnpf, Cdkn2c, Slc23a1, Nop53, Mrpl2, Rhoq, Rab6a, Sec14l4, Odad1, Plekhm1, Cnpy3, Mboat7, Gas2l3, Zdhhc8, Dnttip1, Akirin1,
Selenon, Cabcoco1, Cops6, Tstd1, Psen1, Elob, Bckdhb, Alkbh8, Atad1, Ssb, Mpp3, Fis1, Acsl3, Tdrd3, Gtpbp6, Spmip2, Cdon, Tamalin, Bdnf, Gna11, Acbd6, Dgka, 2610008E11Rik, Zfp516, H3c1,
Zc3h7a, Tsx, Lrrc75a, Ark2n, Lgmn, Eloc, Serinc5, Slc4a8, Lcmt1, Nek9, Lama5, Serpind1, Zbtb25, Stat5b, Dag1, Rnf130, Phf14, Scamp3, Nans, Cryzl1, Kpna4, Plrg1, Rps15, Dact3, Tmem17,
Aspdh, Ndufab1, Glis1, Uggt1, Wbp4, Agtpbp1, Fam168b, Ppil6, Gm14399, Tvp23b, Psma3, Tnfrsf12a, Rab1b, Kdr, Slc24a4, Nhlrc2, Zfp871, Aak1, Cbx7, Saysd1, Rassf7, Otud3, Ect2l, Ocel1, Fam178b,
Gm7489, Slc35f6, Pfkfb4, Nek10, Ap3b1, Tmem167b, Osbpl10, Nuak1, Tgif1, Ogfod2, Ric1, Pm20d1, Grid2ip, Ttc23, Tasor2, Tnfaip2, Phxr4, Bco2, Ltbp1, Prep, Cyb5r3, Rcsd1, Washc1, Rbm18, Tesk2,
Cdkn2aip, Ptp4a2, Eeig1, Mtr, Uqcr11, Leg1, Foxo4, Pcdhga12, Mrpl39, Ces2c, Cdhr2, Sowahc, Stxbp1, Lyn, Tnni3, Mcm6, Olr1, Akap8, Pam, Cpne9, Ighv5-9-1, Noa1, Rapgef6, Tle1, Suv39h2,
Fgf2, Etv3, Kcnma1, Zbtb8os, Heatr5b, Tmem221, Crygn, Ca9, Thoc1, Prcc, Dus4l, Mga, Ct47, Rgs9bp, Gpr33, Aimp2, Rps27a, Acad12, Usp3, Gm10190, Smim41, Chst9, Arhgef16, Tm4sf1, Abhd8,
Xpnpep2, Ushbp1, Fbxl14, Nfyc, Tmem107, Foxj2, Ints9, Ttyh3, Kif5c, Agps, Zfp566, Deptor, Cd200r3, Hmg20a, Chfr, Slc38a2, Tafa2, Odr4, Parva, Cpq, Naa15, F9, Rpl28, Zmat2, Ndufb2,
Fam185a, Cd3g, Slc5a11, Slc45a4, Dnajc2, Acbd4, Gnpat, Zranb2, Ring1, Ovca2, Erich1, Fgfbp3, Nup214, Mbtd1, Eif5, Phpt1, Sertad3, Ebag9, B130006D01Rik, Alkbh7, Trpm6, Rnf38, Rasl2-9, Fam222a, Nbas,
Def6, Ptma, Cc2d1b, Tedc1, Obi1, Serhl, Dnttip2, Srp68, Ttf1, Aifm2, Dmpk, Galns, Kif13b, Klf2, Diaph1, Psph, Gtse1, Zfr, Cyp2d22, Ubald1, Oscar, Kctd15, Fam149b, Stard9, Lmbr1
